GO0006914 autophagy
Homo sapiens, miEAA, miRWalk GO mature

microRNAs (70):
- hsa-miR-29a-3p
- hsa-miR-149-5p
- hsa-miR-455-3p
- hsa-miR-1296-5p
- hsa-miR-324-5p
- hsa-miR-204-5p
- hsa-miR-26a-5p
- hsa-miR-877-3p
- hsa-miR-877-5p
- hsa-miR-375-3p
- hsa-miR-215-5p
- hsa-miR-17-5p
- hsa-miR-224-5p
- hsa-miR-744-5p
- hsa-miR-335-5p
- hsa-miR-196a-5p
- hsa-miR-30a-5p
- hsa-miR-25-3p
- hsa-let-7a-5p
- hsa-miR-107
- hsa-miR-125b-5p
- hsa-miR-19b-3p
- hsa-miR-30e-5p
- hsa-miR-92a-3p
- hsa-miR-203a-3p
- hsa-miR-652-3p
- hsa-miR-210-3p
- hsa-miR-92b-3p
- hsa-miR-181b-5p
- hsa-miR-378a-3p
- hsa-miR-1303
- hsa-miR-155-5p
- hsa-miR-181a-5p
- hsa-miR-1-3p
- hsa-miR-484
- hsa-miR-331-3p
- hsa-miR-615-3p
- hsa-miR-192-5p
- hsa-miR-7-5p
- hsa-miR-130b-3p
- hsa-miR-122-5p
- hsa-miR-16-5p
- hsa-miR-9-5p
- hsa-miR-342-3p
- hsa-miR-1227-3p
- hsa-miR-33a-5p
- hsa-miR-183-5p
- hsa-miR-124-3p
- hsa-miR-941
- hsa-miR-148b-3p
- hsa-miR-27b-3p
- hsa-miR-423-5p
- hsa-miR-29b-3p
- hsa-miR-98-5p
- hsa-miR-505-3p
- hsa-miR-320c
- hsa-miR-26b-5p
- hsa-miR-222-3p
- hsa-miR-296-3p
- hsa-miR-182-5p
- hsa-miR-205-5p
- hsa-miR-423-3p
- hsa-let-7b-5p
- hsa-miR-339-5p
- hsa-miR-93-5p
- hsa-miR-20a-5p
- hsa-miR-129-5p
- hsa-miR-128-3p
- hsa-miR-186-5p
- hsa-miR-24-3p
